ZZZ3 (Homo sapiens): relations recorded in curated interaction databases

ZZZ3 interacts with ACTB (BioGRID) [PMID 35271311]; ACTC1 (BioGRID) [PMID 30890647]; AFG3L2 (BioGRID) [PMID 33961781]; ASH2L (BioGRID) [PMID 24981860]; ATN1 (BioGRID) [PMID 24981860]; BCAT1 (IntAct/BioGRID) [PMID 28514442, 33961781]; BLZF1 (IntAct/BioGRID) [PMID 20211142]; BRCA1 (BioGRID) [PMID 25184681]; CARD8 (IntAct/BioGRID) [PMID 26186194, 28514442, 33961781]; CARD9 (IntAct/BioGRID) [PMID 32296183]; CBY2 (IntAct/BioGRID) [PMID 28514442, 33961781]; CCT8L2 (BioGRID) [PMID 33961781]; CDH19 (BioGRID) [PMID 28514442, 33961781]; CDK8 (IntAct/BioGRID) [PMID 29568061]; CHMP4C (BioGRID) [PMID 31586073]; CRYBG2 (BioGRID) [PMID 33961781]; CXXC1 (BioGRID) [PMID 24981860]; DDA1 (BioGRID) [PMID 37689310]; DNAJB11 (IntAct/BioGRID) [PMID 21900206]; DR1 (BioGRID) [PMID 33961781]; E2F1 (IntAct/BioGRID) [PMID 35140242]; EDC4 (BioGRID) [PMID 24981860]; EFHC2 (IntAct/BioGRID) [PMID 32296183]; EGFR (BioGRID) [PMID 28065597]; ELF1 (IntAct/BioGRID) [PMID 35140242].
ZZZ3 interacts with ELF4 (IntAct/BioGRID) [PMID 35140242]; EPS8 (IntAct/BioGRID) [PMID 21988832]; FAM124A (IntAct/BioGRID) [PMID 25416956]; FHL2 (BioGRID) [PMID 33961781]; GADD45A (BioGRID) [PMID 33961781]; GATA1 (IntAct/BioGRID) [PMID 20211142]; GOLGA2 (IntAct/BioGRID) [PMID 32296183]; H2BC21 (BioGRID) [PMID 35271311]; H4C1 (BioGRID) [PMID 30804502]; H4C11 (BioGRID) [PMID 30804502]; H4C12 (BioGRID) [PMID 30804502]; H4C13 (BioGRID) [PMID 30804502]; H4C14 (BioGRID) [PMID 30804502]; H4C15 (BioGRID) [PMID 30804502]; H4C16 (BioGRID) [PMID 30804502]; H4C2 (BioGRID) [PMID 30804502]; H4C3 (BioGRID) [PMID 30804502]; H4C4 (BioGRID) [PMID 30804502]; H4C5 (BioGRID) [PMID 30804502]; H4C6 (BioGRID) [PMID 30804502]; H4C8 (BioGRID) [PMID 30804502]; H4C9 (BioGRID) [PMID 30804502]; HCFC1 (BioGRID) [PMID 24981860]; HCFC2 (BioGRID) [PMID 24981860]; HDAC1 (BioGRID) [PMID 34709266].
ZZZ3 interacts with HECW2 (BioGRID) [PMID 24163370]; HNF4A (IntAct/BioGRID) [PMID 35140242]; HSD17B14 (BioGRID) [PMID 33961781]; HSPB2 (BioGRID) [PMID 33961781]; IKBKG (IntAct/BioGRID) [PMID 20211142]; IKZF5 (IntAct/BioGRID) [PMID 28514442, 33961781]; KANSL1 (BioGRID) [PMID 24981860]; KANSL2 (BioGRID) [PMID 24981860]; KANSL3 (BioGRID) [PMID 24981860]; KAT14 (IntAct/BioGRID) [PMID 20562830, 24981860, 33961781]; KAT2A (IntAct/BioGRID) [PMID 18838386, 20562830, 24981860, 31753913]; KAT2B (BioGRID) [PMID 24981860, 31753913]; KAT8 (BioGRID) [PMID 24981860]; KDM1A (BioGRID) [PMID 34709266]; KDM6A (BioGRID) [PMID 24981860]; KLF12 (IntAct/BioGRID) [PMID 35140242]; KLF3 (IntAct/BioGRID) [PMID 35140242]; KLF8 (IntAct/BioGRID) [PMID 35140242]; KMT2A (BioGRID) [PMID 24981860]; KMT2B (BioGRID) [PMID 24981860]; KYAT1 (IntAct/BioGRID) [PMID 28514442, 33961781]; LMO2 (IntAct/BioGRID) [PMID 28514442, 33961781]; LRRK2 (IntAct) [PMID 24947832]; LZTR1 (IntAct/BioGRID) [PMID 20211142]; MAD2L1 (BioGRID) [PMID 33961781].
ZZZ3 interacts with MAGEA10 (IntAct/BioGRID) [PMID 28514442, 33961781]; MAML3 (IntAct/BioGRID) [PMID 20211142]; MBIP (IntAct/BioGRID) [PMID 24981860, 26186194, 28514442, 33961781]; MCRS1 (BioGRID) [PMID 24981860]; MYC (IntAct/BioGRID) [PMID 35140242]; MYCN (BioGRID) [PMID 35013218]; MYOD1 (IntAct/BioGRID) [PMID 35140242]; NCAPH2 (IntAct/BioGRID) [PMID 28514442, 33961781]; NFIX (IntAct/BioGRID) [PMID 35140242]; NUP43 (BioGRID) [PMID 37689310]; PBXIP1 (IntAct/BioGRID) [PMID 20211142]; PCBD1 (BioGRID) [PMID 33961781]; PCBD2 (IntAct/BioGRID) [PMID 20211142]; PFDN4 (IntAct/BioGRID) [PMID 28514442, 33961781]; PHF20 (BioGRID) [PMID 24981860]; PHF20L1 (BioGRID) [PMID 24981860]; PHF21A (BioGRID) [PMID 34709266]; PIAS4 (BioGRID) [PMID 33961781]; PICK1 (IntAct/BioGRID) [PMID 32296183]; PML (BioGRID) [PMID 34795231]; POLE4 (BioGRID) [PMID 33961781]; PPARG (IntAct/BioGRID) [PMID 35140242]; PPP1R13B (IntAct/BioGRID) [PMID 32296183]; PRPS2 (BioGRID) [PMID 33961781]; PSMC3 (IntAct/BioGRID) [PMID 26186194, 28514442, 33961781].
ZZZ3 interacts with PSME3 (IntAct/BioGRID) [PMID 26186194, 28514442, 33961781]; RBBP5 (BioGRID) [PMID 24981860]; RCOR1 (BioGRID) [PMID 34709266]; RERE (BioGRID) [PMID 24981860]; RFPL4B (IntAct/BioGRID) [PMID 26186194, 28514442, 33961781]; RNF123 (BioGRID) [PMID 29676528]; RNF4 (BioGRID) [PMID 33961781]; RPL37A (BioGRID) [PMID 24981860]; RUVBL2 (BioGRID) [PMID 35271311]; SETD1A (BioGRID) [PMID 24981860]; SETD1B (BioGRID) [PMID 24981860]; SGF29 (IntAct/BioGRID) [PMID 20562830, 20850016, 24981860, 26186194, 26496610, 28514442 and 1 more]; SUPT20H (BioGRID) [PMID 24981860]; SUPT3H (BioGRID) [PMID 24981860]; SUPT7L (BioGRID) [PMID 24981860]; TADA1 (BioGRID) [PMID 24981860]; TADA2A (IntAct/BioGRID) [PMID 20508642, 20562830, 24981860]; TADA2B (BioGRID) [PMID 24981860]; TADA3 (IntAct/BioGRID) [PMID 24981860, 26186194, 28514442, 33961781]; TAF5L (BioGRID) [PMID 24981860]; TAF6L (BioGRID) [PMID 24981860]; TAF9 (BioGRID) [PMID 24981860]; TAF9B (BioGRID) [PMID 24981860]; TERF2IP (BioGRID) [PMID 34079125]; TFAP4 (BioGRID) [PMID 19505873].
ZZZ3 interacts with THRSP (BioGRID) [PMID 33961781]; TIPARP (BioGRID) [PMID 35439318]; TP53BP1 (IntAct/BioGRID) [PMID 29656893]; TRAF2 (IntAct/BioGRID) [PMID 32296183]; TRIM22 (IntAct/BioGRID) [PMID 20211142]; TRRAP (BioGRID) [PMID 24981860]; U2AF2 (BioGRID) [PMID 35271311]; WDR37 (BioGRID) [PMID 24981860]; WDR5 (IntAct/BioGRID) [PMID 24981860, 26186194, 26496610, 27705803, 28514442, 33961781]; YEATS2 (BioGRID) [PMID 18838386, 24981860]; YY1 (IntAct/BioGRID) [PMID 35140242]; ZBTB9 (IntAct/BioGRID) [PMID 20211142]; ZMYM2 (BioGRID) [PMID 32891193]; ZNF212 (IntAct/BioGRID) [PMID 20211142]; ZNF496 (IntAct/BioGRID) [PMID 20211142]; ZNF513 (IntAct/BioGRID) [PMID 20211142]; ZNF608 (BioGRID) [PMID 24981860]; ZNF653 (BioGRID) [PMID 33961781]; ZRANB1 (BioGRID) [PMID 35944360].
ZZZ3 is in a complex with DR1 (IntAct/CORUM) [PMID 14681455, 18838386, 19103755, 19936620, 20562830, 22055187 and 1 more]; KAT14 (IntAct/CORUM) [PMID 14681455, 18838386, 19103755, 19936620, 20562830, 22055187 and 1 more]; KAT2A (IntAct/CORUM) [PMID 14681455, 18838386, 19103755, 19936620, 20562830, 22055187 and 1 more]; KAT2B (IntAct) [PMID 14681455, 18838386, 19103755, 19936620, 20562830, 22055187 and 1 more]; MAP3K7 (CORUM) [PMID 18838386]; MBIP (IntAct/CORUM) [PMID 14681455, 18838386, 19103755, 19936620, 20562830, 22055187 and 1 more]; POLE3 (CORUM) [PMID 18838386]; POLE4 (CORUM) [PMID 18838386]; SGF29 (IntAct/CORUM) [PMID 14681455, 18838386, 19103755, 19936620, 20562830, 22055187 and 1 more]; TADA2A (IntAct/CORUM) [PMID 14681455, 18838386, 19103755, 19936620, 20562830, 22055187 and 1 more]; TADA3 (IntAct/CORUM) [PMID 14681455, 18838386, 19103755, 19936620, 20562830, 22055187 and 1 more]; UBAP2L (CORUM) [PMID 18838386]; WDR5 (IntAct/CORUM) [PMID 14681455, 18838386, 19103755, 19936620, 20562830, 22055187 and 1 more]; YEATS2 (IntAct/CORUM) [PMID 14681455, 18838386, 19103755, 19936620, 20562830, 22055187 and 1 more].